ZNF432 (zinc finger protein 432)
Homo sapiens, ChEA3 tissue library, osteoblast

Content: genes co-expressed with the factor in samples of this tissue

Co-expressed genes (300):
RIOK3 DYNLT3 PDCD6IP PRSS53 PLXNB3 CTBS LMLN ZNF841 GCKR CFAP96 BHLHE40 PORCN ZNF404 ZNF23 ZNF117 IDS CRMP1 KDM3A PLA2G15 PPIP5K1 ANKRD37 ZNF274 HCG4 CUBN PGRMC2
FAM231D PLXNA3 WSB1 AK4 CCDC191 ZFYVE28 NIPAL3 SEC61A2 GALC FST ITGB5 MNMIP1 KCTD7 RNF215 GOLGA1 PPFIA4 ASAP2 FANK1 AC063976.7 SLC1A1 ISLR2 TMEM131 MCFD2 ZNF337 CFAP44
SNAPC3 FOXH1 PMEPA1 FAM219B KRABD4 DOK3 SLC35E1 LGALS8 PLOD2 SLC8A2 ZNF365 CCDC188 DCBLD2 PLOD1 F8 PTPN12 FNDC4 BLCAP ABCA2 P4HA1 GOLGA8N CDC16 DORIP1 TRAM2 FGF2
ADGRF4 JADE1 UBL3 ZNF667 SPRY3 EXTL1 MAN1B1 RP11-1212A22.4 KCNC4 SLC25A36 CLDN12 ARLN LFNG SKAP2 TSPAN13 FSCN2 CTSZ RP11-403F21.4 ZNF415 TG GFPT1 KIAA0753 AC024560.3 NDFIP2 RP11-61L23.2
CYP2E1 CHST11 LMBRD2 KCTD11 ZMYM6 VEGFA ARID4A ZNF528 EGLN1 PRKY TTC4P1 CACNB1 ITFG1 GATA6 PAPPA2 ZNF175 KCNN4 LOX ALS2CL PABPC1L ANKZF1 SLC35A3 TTC13 SEMA4F RAB17
RP11-34P13.16 MFSD1 SRPK3 ADAMTS16 ZNF600 SKIL STXBP3 AC008810.1 AL135745.1 SCAND2P HPX KLC1 ATP6V0A1 SNHG28 WDR26 GPR155 UGP2 SACK1H HOXA4 CPNE7 ANKRD42 HK2 RP13-104F24.1 APBB2 TMEM254
BMPER SYNPO DMTF1 ZSCAN18 ZNF596 ZSWIM5 NRBP2 RP11-927P21.5 FAM3C ZNF605 HOXC4 PTTG1IP ANKMY2 APLP1 TCAF2P1 HOXC10 ERCC5 INSIG2 FUCA1 TMEM87B A4GNT NDST2 B4GALT1 BNIP3L SH3BP5
AOPEP CFAP99 ATOSB CDC50A RASA1 ACAD11 C5orf15 NFE2L1 ZNF160 ADGRL4 ZNF682 PPP4R1L CTAGE8 FAM157A NCSTN CERCAM KCTD9 ASPH SGCB ZNF83 GARIN1A DYNC2I1 MGAT5 GCC2 PITPNM2
TIMP3 ZNF610 P4HA2 NECTIN4 EGR2 BNIP3 RP11-206L10.2 HOXC6 TRPC1 TMEM234 GBE1 DOK1 B4GALT4 POFUT2 GPR137B SLC38A5 RGPD6 RBPJ TRIM66 AC005517.3 FAM47E-STBD1 MT-ND6 CTD-2331H12.5 GOLGB1 DENND6B
EPDR1 PPP1R21 NLRC4 ZNF470 MEF2A CTLA4 CNEP1R1 RP11-419C5.2 MAN2B2 SLC2A13 ZNF320 PIGCP1 ANGPTL6 PLAT GPR146 ITM2B VKORC1 PPP1R3G GNRH1 LPCAT2 TCTN3 TEK ERP44 GYS1 GALNT7
DEPP1 SH3TC1 RP13-104F24.3 ZNF135 CAVIN4 IQSEC1 SLC2A3 PCNX4 PNMA2 SPTBN4 NPIPA1 SFXN3 NPHP3 ZNF229 SLC35B3 MT-ND4L THUMPD2 RHBDL1 SARAF ZNF44 HLA-DPA1 LAT MZF1 NLRP10 HOOK2
NRBF2 TBC1D3B HSPA12A SH3BGR GOLGA8J HHIPL1 HOXA5 SLC2A1 DLX3 SCIN GLRB NHLRC3 SYT7 ERV3-1 CH17-5A7.1 EPG5 TMEM63B UAP1 RTN4 ERRFI1 NFAT5 TGOLN2 IQCJ GPR173 MYL5
